GO term: orotate phosphoribosyltransferase activity
Species: Mus musculus
Database: Gene Ontology annotations
Description: Catalysis of the reaction: orotidine 5'-phosphate + diphosphate = orotate + 5-phospho-alpha-D-ribose 1-diphosphate.
Identifier: GO:0004588
Parent terms: is a pentosyltransferase activity
Aspect: molecular function
Evidence codes: IBA biological aspect of ancestor; IDA direct assay; IEA electronic annotation; ISO sequence orthology; ISS sequence or structural similarity

Genes annotated directly (1):
- Umps (uridine monophosphate synthetase): enables, IDA PMID:965379; IEA; ISS; IBA; 1 more
